Organism: Homo sapiens
Source: Enrichr library DisGeNET
Set type: genes associated with a disease
Resource: https://www.disgenet.org

Genes (268):
MUC16, IFNG, S100A9, NUDT15, MIR217, SH2D1A, MIR548B, MPO, KRT8, GPIHBP1, RAG2, GSTT1, MIR27A, TLR4, MDM2, TMEM67, EBPL, MIR20B, CFTR, UBR1, MT-TL1, MIR130B, HTR2A, MIR361, MIR200C,
SLC37A4, HSF1, MIR130A, TPMT, MIR215, MIR200A, LEPR, SULF1, HSPA2, MIR100, IL22, KRAS, CD14, SERPINA1, MIR182, MIR30B, MIR376C, AP2S1, SHH, MIR141, HMOX1, FGB, CYP2E1, MT-TS2, SLCO1B3,
MIR181D, MIR200B, BCKDHA, CCK, MT-CO2, SPINK1, SDF4, CUZD1, MIR335, CD38, AMY2A, APOA5, UGT1A7, EGR1, GSTM1, CNPY2, MIR155, MIR216A, CIDEC, BDKRB2, TYRP1, MT-TF, HLA-DQA1, HSP90AB1, MIR181C,
MMUT, SSRP1, ITGAM, CDC20, IL15, FGG, BRAF, CASP12, IER3, AGR2, MIR29C, SELP, CALCA, ANXA2, CCL2, PROC, DUSP10, CBS, PSEN2, MT-ND4, PLAUR, NOD2, TRPV1, CTRB2, TYMS,
ITGB2, MIR214, SMO, MYD88, WNK2, SOD1, S100A8, TNF, ABCF1, MT-CO3, STC2, CLDN2, MIR27B, ADH1B, IFNA1, ADH4, CASP1, MET, TLR2, MIR22, IL1B, TREM1, MT-ND5, MIF, BCKDHB,
CTSB, HLA-DQB1, VEGFA, PDZD2, IFNAR1, DUSP1, IL17D, CNR1, USP14, PRSS1, SST, PLA2G2A, MIR148A, ATP8B1, CA2, SELL, AMT, DECR1, PNLIPRP2, ADAMTS13, ANIB1, EDNRA, CEL, RIPPLY1, CYP1A1,
DBT, ABCB4, STAT3, BNIP3L, CRP, MIR30A, REG3A, NCOA3, NR1H4, SLC25A13, SULF2, TGFB1, CCL5, CNR2, ALDH2, G6PC1, IL2RA, HLA-DRB1, IL10, LTA, MBL2, GSTP1, OTC, PNLIP, MIR150,
RASSF1, IFT172, MIRLET7C, IL6, TP53, TLR3, DUSP6, MIR15A, ASPG, APOC2, XDH, VMP1, PDGFA, CTLA4, IFNA13, SERPINA13P, CASP3, ICAM1, CTSL, KLK1, TBPL1, MIR429, SLC7A7, CASR, HSPA1B,
INS, MMP7, PTGS2, GPT, IRF2, NUPR1, CAV1, CELA3B, LCN2, MT-TQ, MIR609, ASNS, CPA1, PPARG, LMF1, MT-TW, PTHLH, CEACAM5, CTRB1, PCCB, MIR192, MTAP, CD4, MIR29A, MIR210,
FDX1, MT-ND1, LAMP2, SERPINB5, APCS, A2M, MT-CO1, ELK3, PCCA, SCT, MIR375, CTRC, MT-TH, MIR183, IL18, MIR532, MT-ND6, EDN1, ALB, FGA, CRISPLD2, CDKN2A, MIR31, CXCL8, PRSS2,
FGF21, GHRL, TF, ADH1C, AKR1A1, HSPA1A, MIR379, PPY, SELE, TACR1, PPP3CA, LPL, IL13, MT-TS1, HGF, MORC4, CCN2, MIR216B

Gene set: Pancreatitis
